Gene set: sunitinib
Species: Homo sapiens
Database: Harmonizome dataset GeneRIF Biological Term Annotations
Description: A pyrrole that has formula C22H27FN4O2. (Chemical Entities of Biological Interest Ontology, CHEBI_38940)
Set type: biological term
Association: gene-biological term associations from literature-supported statements describing functions of genes
Measurement: association by literature curation

Genes (38):
- NPPB (natriuretic peptide B)
- TTBK2 (tau tubulin kinase 2)
- PDGFRB (platelet derived growth factor receptor beta)
- MMP2 (matrix metallopeptidase 2)
- PRKX (protein kinase cAMP-dependent X-linked catalytic subunit)
- KRAS (KRas proto-oncogene, GTPase)
- MMP9 (matrix metallopeptidase 9)
- KDR (kinase insert domain receptor)
- ABCB1 (ATP binding cassette subfamily B member 1)
- ANGPT2 (angiopoietin 2)
- NOS3 (nitric oxide synthase 3)
- TIMP2 (TIMP metallopeptidase inhibitor 2)
- TSC1 (TSC complex subunit 1)
- CYP3A4 (cytochrome P450 family 3 subfamily A member 4)
- AKT1 (AKT serine/threonine kinase 1)
- DELEC1 (deleted in esophageal cancer 1)
- HIF1A (hypoxia inducible factor 1 subunit alpha)
- MAPK1 (mitogen-activated protein kinase 1)
- CXCL8 (C-X-C motif chemokine ligand 8)
- CYP1A1 (cytochrome P450 family 1 subfamily A member 1)
- BSG (basigin (Ok blood group))
- STAT3 (signal transducer and activator of transcription 3)
- EPO (erythropoietin)
- MTOR (mechanistic target of rapamycin kinase)
- UGT1A1 (UDP glucuronosyltransferase family 1 member A1)
- KIT (KIT proto-oncogene, receptor tyrosine kinase)
- AHR (aryl hydrocarbon receptor)
- CSF1R (colony stimulating factor 1 receptor)
- ENPP2 (ectonucleotide pyrophosphatase/phosphodiesterase 2)
- TSC2 (TSC complex subunit 2)
- VEGFA (vascular endothelial growth factor A)
- RPS6KA6 (ribosomal protein S6 kinase A6)
- MAPK3 (mitogen-activated protein kinase 3)
- ERBB2 (erb-b2 receptor tyrosine kinase 2)
- EPOR (erythropoietin receptor)
- ABCG2 (ATP binding cassette subfamily G member 2 (JR blood group))
- TP53 (tumor protein p53)
- CXCR4 (C-X-C motif chemokine receptor 4)
